ZNF705D (zinc finger protein 705D)
Homo sapiens, ChEA3, GTEx co-expression library

Content: the 300 genes whose expression follows the factor's most closely across GTEx samples

Co-expressed genes (300):
CABS1, LINC02053, MS4A5, CASC17, LINC02024, CAPZA3, SPMIP10, LINC01989, C11orf42, CST8, LINC01492, CST13P, CCDC54, LINC02180, TEX26, LINC00901, LEMD1, C10orf120, ADIG, LINC01350, LINC01533, FAM187B, CYLC1, LINC02400, MACROD2-AS1,
TMCO5A, EGFLAM-AS2, CCDC196, IQCF1, LINC03156, LINC01884, LINC01584, LINC02546, BPIFA3, SPEM1, WDR64, TEX36-AS1, SPATA19, PSD2-AS1, PRM1, LINC02314, LRRC72, LINC00301, PDCL2, PLCZ1, LINC02443, SPEM2, LINC01227, CCDC70, LINC02112,
C10orf62, LINC00919, LARGE-AS1, CFAP97D1, TMCO2, GTSF1L, UBQLNL, GALNTL5, LINC02466, C16orf78, MORN3, SLIT2-IT1, SPATA3, DNAJB8, ASB17, LINC01655, DNAJC5B, OR10J1, CCDC7, LINC01548, SPMIP3, C10orf53, LINC01753, UBL4B, SLIT1-AS1,
TXNDC8, TEX44, GARIN5A, LRRD1, LINC00616, CFAP44-AS1, FANCD2OS, CIMIP2A, LINC00927, LINC01478, ODF1, FAM170B-AS1, SPMIP5, GABRG3-AS1, MLF1, TPPP2, PRSS58, SPATA42, ACTRT2, TRIM42, ZC2HC1B, FBXO39, FSCB, PMFBP1, TBC1D21,
RNF133, SMCP, H2AP, TSPAN16, SPATA32, ACTL9, SCP2D1, ACSBG2, RNASE11, SPZ1, PRSS37, IZUMO2, AKAP14, MISFA, TSSK1B, LYLDT1, GSG1, ARHGAP26-AS1, LINC01968, LINC00347, ZC3H11D, TMEM239, OAZ3, SRD5A3-AS1, SPATA3-AS1,
SPACA7, HECW1-IT1, FGF14-IT1, TEX55, LINC02039, CCDC185, GARIN3, TBX18-AS1, RNF151, WBP2NL, FNDC8, TEX48, LINC02143, TEX35, IQCF5, RFPL3S, CRISP2, ARL13A, FOXP1-AS1, CYLC2, TEX46, HMGB4, KCNIP2-AS1, TEX53, GARIN2,
SPATA46, NFIA-AS1, TSGA13, CNBD1, BOD1L2, AKAP4, SPATA24, PRM2, CDIPTOSP, MIR4307HG, LINC01791, GRM7-AS3, SPATA12, DDI1, LINC01664, C12orf42, LINC01440, CT83, C20orf141, LINC02156, C16orf82, TGIF2LX, IGSF11-AS1, LINC01095, KIF2B,
PIPSL, EFCAB3, LINC00635, SPACA3, IQCF3, PPP1R2C, LINC01333, LYZL1, LRRC9, SRRM5, ACTL7A, LINC01760, ZBTB20-AS1, C5orf52, NAALADL2-AS3, TNP1, LINC00358, PWRN2, DAB1-AS1, GAPDHS, LINC01500, LINC01919, FBXO24, IQCF2, LINC00906,
ERICH2, GARIN1B, UBQLN3, CABYR, TMEM270, CCNY, NT5C1B, TTLL2, ACRV1, LINC02369, FAM217A, PROCA1, PHACTR2-AS1, TBATA, ELOA2, CSMD2-AS1, PMCHL1, VWA3B, TCP11, KIRREL3-AS2, SGO1-AS1, PACRG-AS2, CBLL2, SUN5, ACTRT3,
CIMIP4, LINC01255, SUN3, CSTL1, H1-7, TIMD4, CBY2, LINC00710, ADAM29, FSCN3, GRID1-AS1, TEX38, LYZL2, LINC00658, CEP295NL, SPATA9, PP2D1, DRICH1, FAM81B, BANF2, STARD13-AS, CIMIP7, ACTL7B, CIMIP6, LINC01917,
SMKR1, C9orf153, SPPL2C, CCDC179, MIR663AHG, LRRC18, NFILZ, MS4A6E, LELP1, TEX36, CFAP100-DT, RGS22, KLHL10, IRGC, LYZL4, BTG4, ZNRF4, FAM221B, EFCAB6, DCUN1D1, LINC01851, GTSF1, LINC01365, C1orf185, CASC16,
LINC02480, CCIN, FAM229B, STPG3, LINC01304, TSKS, LRRC27, SLFNL1, MARCHF10, MS4A13, TTC29, SPAM1, TRIM36, LINC01499, SORCS3-AS1, RGSL1, SAXO4, ABHD1, SPMAP2, UBE2U, TRIML1, SPMIP2, DIAPH3-AS1, CRPPA-AS1, UBE2DNL
